Hnf1b
Mus musculus, miEAA, TransmiR Transcription factors precursor

microRNAs (21):
mmu-mir-709, mmu-mir-7659, mmu-mir-6916, mmu-mir-7653, mmu-mir-6984, mmu-mir-223, mmu-mir-27b, mmu-mir-5124a, mmu-mir-7028, mmu-mir-3969, mmu-mir-2139, mmu-mir-7077, mmu-mir-511, mmu-mir-5135, mmu-mir-3968, mmu-mir-7b, mmu-mir-200a, mmu-mir-101c, mmu-mir-429, mmu-mir-200b, mmu-mir-7078
